Organism: Homo sapiens
Source: Harmonizome dataset DepMap CRISPR Gene Dependency
Set type: cell line
Association: gene-cell line associations by sensitivity of cell line to gene knockdown
Measurement: relative cell proliferation

Genes (1235):
ZNF814, SPRED2, ZNF878, BEND6, CXorf66, DELE1, ZNF90, PITHD1, AADACL3, C14orf39, TNFSF18, CSN2, SEC24D, DNAI4, GCA, UBL3, KDM4C, BRDT, IFNA8, ZNF227, DEFB128, ARHGAP19, TSEN15, MTX1, NEK3,
ZNF480, IVNS1ABP, MYH15, RBP7, NF1, DSC3, AAR2, PI4K2B, TCTN3, IL1A, KATNAL1, GYS1, DNAJA2, LEAP2, HMGXB4, GHITM, FCER1A, SELENOP, PPIG, IFNAR1, MYH4, N4BP2L2, TAFA2, ZNF587B, PRDM5,
PPP1R14D, MTSS2, C6orf62, MDFIC, ZNF83, CFAP299, GNGT1, DTWD1, ZCWPW2, HTATIP2, PRR11, PNPLA1, FBXO4, ZNF813, DNASE1L1, TMEM33, PIH1D2, POLR3G, UNC5CL, TCEAL5, LRRC8C, ZNF420, NMU, S100A9, SAT2,
TSPAN8, PRDM2, PRXL2C, TFEC, CLEC2B, SLC25A53, EIF2AK1, TAT, TENT2, NOMO2, HSF2BP, REXO5, ZDHHC2, APOH, GMNC, DYDC1, ZMYM5, ZNF286A, OPTN, ZNF562, SEC23B, AP4S1, M6PR, MCFD2, ZBTB26,
DRICH1, TTLL6, GML, HDIP1, ADAT1, PCDH12, CAB39L, PITPNC1, HOXB2, ADPRM, GSK3B, PGAP1, LYRM7, C4BPA, PTAFR, ANKRD40, ZNF318, RAP1A, PPIL3, TRIM23, GCC2, CYP2C18, FASTKD2, MOXD1, NDUFA12,
PPEF2, CASR, CCDC102A, GNS, FTSJ1, TAS2R9, HINT3, FOXJ3, IL4, PDXDC1, TIGD7, IDS, LYPD5, TRIM77, KCNJ16, BEX3, TMEM126A, HSPA4, PTPN12, ZNF681, CXCL3, OCIAD2, CLRN1, TAS2R19, VN1R4,
IDNK, STYXL1, ARHGEF28, DDIT4, TAX1BP1, ZNF334, GPR139, RGS1, WFDC13, PACC1, CFAP44, CRYZ, ASTE1, GARNL3, UBXN2B, KRTAP13-2, ABCA9, MYPN, SSX1, MMP7, TESK2, BLOC1S2, CHPT1, KDELR1, CAPN13,
PABPC4, IFNAR2, KYNU, AXIN2, ILDR1, SLC2A14, CABP5, ZP3, AGPAT5, IRAK4, BSG, TBK1, CCDC82, SEC24C, FOCAD, NCS1, GPR156, TBX5, GADL1, TAL2, ABHD10, ZKSCAN4, MTX2, CCDC190, TNFAIP6,
MAPK1IP1L, SCGB2A2, JPT1, PDIA6, SENP7, CFAP52, POGLUT3, CREB3L2, ZNF627, CNIH1, ACER1, PPP3CB, TFG, PARP3, BPNT2, FHL3, SELENOK, ZNF26, CPA3, GNAT2, SERPINA5, ALKBH1, PAIP1, CYTIP, GCSAM,
TCN1, UGT2A3, ZNF597, HTRA2, OAZ3, RAD54L2, UMOD, MIER1, RNF6, MPZ, COQ10B, OC90, SCN2B, MSL2, KRTAP13-1, ZFAT, KANSL1L, TYK2, RNF10, RECQL, EBPL, MOS, MDP1, ZNF226, DSG1,
CCDC152, HBP1, CRIPT, FGGY, SPARCL1, ARHGEF19, BMPER, DMAC2, HMG20A, ANXA1, ZNF266, MARCKSL1, SESTD1, NAPEPLD, CYP2C8, PHF21B, OXCT2, MAGEA10, FMR1, HCLS1, SPPL2A, ZNF124, ZNF556, SPAG8, CD28,
SMIM15, SPRED1, APCS, CCDC91, CDCP2, KATNAL2, TMEM50A, STOM, DEFB126, ELMOD2, KRT75, ABCC3, CTNS, N4BP1, CRHBP, HERC3, CDKN2C, PYGO1, SPHK1, SLFN12, SPEF2, WFDC1, B4GALT4, CYBA, CBR1,
BCKDK, AGL, DUS2, GABRR1, B3GALT2, DMWD, MACO1, TANC2, ZKSCAN5, FGL1, CASD1, GLRX2, OOSP2, SPIDR, FMO1, EPB41L1, ZNF225, KITLG, FRA10AC1, PRKACA, ANXA2R, PTCD2, FMO5, ZNF267, UGT1A10,
TRAFD1, STOML2, LARGE1, PCLAF, C8orf74, MIGA2, DEFB116, KLRF2, LHFPL5, ATP5MGL, ZMIZ2, POPDC3, FN3K, RCAN2, WDR45B, MTHFD2L, YLPM1, METTL9, PROS1, GLRB, SYP, MAGEC1, KANK4, TMPRSS11A, ICAM2,
CSPG5, KLHL12, MPPED1, BAIAP2L1, KLHL31, ZNF184, SERGEF, N4BP2L1, IBTK, CST9L, KRCC1, MALL, DYDC2, EPCAM, ACAT1, LBHD1, SPATA4, SLC22A16, ZNF664, SPMIP7, UTS2, TMEM253, NUDT12, ARMCX6, ATP1B1,
PCDHA4, OAS1, LYSMD3, IFT81, SERTAD4, TEX55, PLAC8, ITSN1, CLEC6A, DYNLT5, G2E3, ERI2, CDR2, LYLDT1, EXD2, NREP, SPO11, KCTD9, CHN1, TEX36, SLK, LPGAT1, ZWILCH, TRAPPC6B, ACSM3,
COX8A, PLEKHA6, NIPA1, PPP4R3A, ARMC12, ACOT13, ZDHHC16, RAD51AP1, IL20, SLC35F6, PAX6, SYCP3, PLS1, PPP2R2C, MR1, ZNF229, THAP10, PNRC1, ZNF860, MXD1, GAN, FTL, CCSER2, SCOC, SNTA1,
GORASP1, RTN4RL2, SNX25, PPP3R1, POLD4, EPN2, MRPL42, PSPH, PRR14L, TREML4, ZNF680, CREBRF, RMDN3, TMEM14A, ZNF730, DEPDC1, AOPEP, GCHFR, TCP11L1, TNFRSF9, SPINT1, CHRDL2, INTU, ZNF300, CDC25C,
ZSWIM5, COL5A3, HEXD, CREBBP, CRY2, AMER2, RIPOR2, ARHGDIB, GPR12, LRIT2, HES4, RABGAP1L, MAMLD1, FOXK2, ACKR5, CYSLTR2, S100A8, SPATA31E1, IL17RB, SACK1F, ZNF189, PRSS54, BDNF, C5orf34, GGA3,
NEURL4, GPM6B, SACK1D, SLC25A39, KRTAP6-1, ZNF728, TAF1L, SEC24A, AKTIP, SH3BGRL3, TMEM150C, PLEK, MTCH2, CAST, PTPRN, RGS7BP, CD101, MAP1LC3B2, AMDHD2, A4GALT, PLAC9, ZBTB1, SLC44A5, NCK1, GRXCR2,
SPRING1, UPP2, SLC12A6, CAPS2, ZNF394, TMPRSS15, SPIN3, PIP4K2A, FAM120A, C2CD2L, TASOR, HDHD2, SEC23IP, ST6GALNAC3, RTL8B, KNCN, SLC25A33, EFCAB5, PRDX4, ZNF765, RGS9, ANTXR1, KLHDC1, ZNF559, DNAAF19,
IL12A, INPPL1, FAM76B, PCDHGB7, COXFA4L2, BEGAIN, EZH1, MFAP2, PTRH2, MLLT11, LRRD1, DCAF17, SMAP2, SLC9A2, MAGEA4, SPTSSB, ALDOB, KIAA1671, PRMT9, APOL2, FAM168A, ARSJ, CCDC138, ENTREP2, ACSM5,
ZNF655, PLCL2, CCNB2, PCMTD2, NABP1, CLPSL2, C6orf132, CFAP100, GFAP, FCRL6, OCLN, HSDL2, ELMOD1, SMIM12, DLX6, WDR31, APBB2, MTRF1, EEF1E1, RLIG1, ST7L, SNCA, CORO7, CHP2, PRRG4,
CDRT15, USP12, TNFSF12, TRIM26, SOWAHA, PHF10, FAM9B, HOXA2, PIWIL4, GCNT1, ZNF534, TOMM6, CPNE3, BSPRY, FSD2, ZNF789, CEP78, NAT9, EPX, ATP1B2, TBX15, MYOZ1, AZGP1, PEX11G, CTXN2,
CATSPER3, TMEM17, ARMC2, SND1, TTC8, CYB5R3, SCHIP1, NRAS, KIAA2013, AGO4, OXNAD1, TMEM179B, CALU, GABRE, KRTAP9-9, STIMATE, ALPK1, NTS, UFSP1, RD3L, TSHR, AQP10, ODC1, CPXM1, CLUH,
SLC41A1, A1CF, FKBPL, ACOT6, TCEAL7, SULT1C4, TRIM35, CLPB, CTNNB1, TYR, DEFB129, BIK, OXCT1, CACNG8, PDE5A, MAPT, PTGES3, TAB1, UTP14C, COL4A3, MACROD2, GALNT9, C15orf62, SMAD2, RBM18,
MMAA, MYOT, NR2C1, INSL4, SRA1, ADGRG2, CEP95, SLC16A1, GPR161, SULT2A1, FAM3C, DNAH3, SLC25A12, PEX6, SLC19A2, GNB4, EPB41L5, DOK6, ZSWIM7, CCDC9B, PLEC, TOMM34, ACTN4, CYP2R1, TDG,
ATP8B4, ZNF121, CYP2C9, RBIS, FBXL4, KRT12, ADD3, TRAPPC2L, CIBAR1, SLC26A5, B9D1, FKBP8, CCL28, ARHGAP25, CKAP4, RET, ATG13, AKR7A3, CABCOCO1, VSNL1, FBXW4, OLR1, AJUBA, CORO2A, UTS2R,
PATE3, LEPROTL1, PLAAT3, ZNF107, ZBTB22, CCBE1, ADAM20, KLHL2, SRPK2, PON3, TMEM267, CWC27, RAB37, BTBD8, TFPI2, TOM1L2, ADGRL4, ATP2A1, SGSH, ZSCAN22, ZDHHC7, ACADS, HMGCS2, ZFP69, PM20D1,
DEFB121, APOF, CCDC97, ZNF701, SNURF, FBRSL1, LYRM1, HROB, KRTAP9-6, GPALPP1, ZNF500, HFM1, GLOD4, ATP11C, PRRC1, C16orf54, ALCAM, SZRD1, ELOVL6, GALNT14, TEX46, ZFHX4, C20orf173, ZNF138, GTF2A1L,
ANKDD1B, TNK1, ACVR2A, RALGPS2, DHX35, BKGD, ETV3, CLEC4D, CYB5R4, ADM5, METAP1D, PADI4, SMLR1, ITSN2, KICS2, ITPA, GPR75, FAR2, CD4, KCTD5, WDR41, SLC22A2, GORAB, DAPP1, WDPCP,
ZNF800, SLC16A12, ARHGAP15, ANKRD28, UPK3A, IL34, MAGEH1, CRYAB, GARIN6, ANTXRL, PRSS3, ZBP1, PAN3, LRRC7, BCAP29, NDRG1, TMED6, ZDHHC13, LDHB, ZNF273, INO80E, NACAD, PLA2G2D, SLC5A12, MST1R,
AKAP3, PSME2, NUAK2, INPP1, DKKL1, ST8SIA1, G3BP2, FBXL3, ILDR2, C11orf65, APOBEC3C, GTSE1, GTPBP8, ATXN1L, RNLS, RASSF3, NEK7, MIF4GD, RAB1A, DDX60, IFI35, MS4A6E, C19orf33, WDR5B, ATOSA,
LRRC4C, ZNF875, PECR, JRKL, CDCA7, IRAK1BP1, SMDT1, BTNL8, DDX19B, LPAR4, PHLDA1, RNF121, ZNF697, FZD2, EMC2, NANP, TMEM11, CFHR3, LAMTOR5, NXPH3, TMTC3, KRT14, GLIS2, PABPC1L, TCTN1,
DIS3L, KRTAP4-5, CTNNAL1, NBPF3, NSUN3, IL5RA, CCDC116, IL6, RNASEH2A, TMEM128, AIPL1, SET, TIMM17A, BRMS1L, TMPRSS11D, CA10, SERPINA12, FNBP1L, CD9, RAPGEF4, KIAA1328, DNAJC15, FCHO2, SEC23A, ZDHHC17,
KPNA1, PBXIP1, ARMCX3, DCP2, APOBEC3A, NIT2, MIP, GSTP1, ZC3HAV1, DCXR, POM121, CNOT6L, LCT, BMP2K, RAB3IP, RTCA, TMEM62, BBS5, ATP12A, CNIH4, AFM, HORMAD2, QTRT1, JOSD2, HMOX1,
MAGED1, E2F2, HK2, RP1, IER2, HMBS, CWF19L1, THAP5, ZNF91, PHYHD1, TFB1M, PDE6D, SYT4, NOX4, MAN2A1, PARP10, BAZ1B, CIRBP, TESPA1, MSMB, R3HDML, SUMO1, RPRD1A, ZNF181, NRP2,
PIBF1, FUNDC1, OCEL1, C5orf15, CD27, PQBP1, MRGPRG, DPYD, RPA4, DDX28, CMKLR2, RITA1, GLRX, MINPP1, ZNF3, ACKR1, CDKL3, EMC9, KLHDC4, CXCR5, PARP2, IL22RA1, ZNF385D, EID2B, CHCHD3,
SPNS2, ABHD3, TM9SF4, SEC24B, SNTG1, NAPRT, PLA2G5, SH2D3A, MGARP, BTN3A1, KRT9, SERINC3, INKA1, PNMA8A, IL31RA, PDZRN4, PPHLN1, FLT1, MCCC2, THAP8, PKIA, DNAJC24, CPO, MSRB3, CS,
PNRC2, TJP1, ARHGAP32, ZNF546, CLEC11A, DYM, GLIPR1L1, MICOS13, CCDC74B, STEEP1, KRTAP11-1, ASTN1, ANXA7, ZBTB48, EML4, COX16, IFFO1, RNF133, SLC2A3, CLC, GORASP2, CBX2, DYNC2I2, ATP6V1G3, NIPSNAP1,
PEX19, NMI, KLK2, CRTAM, PGLYRP4, RALGPS1, NCR2, ZNF846, FER, NDUFA9, TM9SF1, ASGR2, SPATA31F1, MIMS1, TRA2A, SLC35G3, GATD3, KSR2, BRINP1, RAB8B, YME1L1, DUXA, ISYNA1, SYNJ2BP, PDIA3,
TAOK2, ANGEL2, PLK2, PEX14, KIAA1210, SH3BGRL2, PBLD, SPOP, SGCA, DHCR24, CDCA3, ZNF114, BHLHA15, FUT4, MOGAT3, CCDC39, ATP1A4, CDADC1, AKAP1, GALNT16, CSF3, KRTAP13-4, NDUFB5, LGALS9, ZNF23,
TSGA10, SPAG17, DHX40, SLC30A9, HOXB4, HINT1, AMELX, ZCCHC7, SEMA3E, EAF2, UBP1, TRIM27, LPCAT3, TAS2R46, PTGS1, EFNA5, PHF20, HNRNPA1L2, LTAP1, FRS3, RALB, ZNF646, BSPH1, SMURF1, C18orf32,
CES2, ZNF804B, SGPL1, MMGT1, NBL1, ZFP82, TMCC1, FBXO21, BAIAP2, CLEC4C, OTOP2, B9D2, DMAC1, CDH1, HSD17B14, KIAA1586, ATAD1, MRPS30, BPNT1, IL20RA, HGD, CHMP4C, MYO1D, MCTP1, ZNF213,
NIPSNAP2, LLGL2, CEP57L1, FAS, LRRC32, GPR55, CTNNA1, SALL2, NDUFAF6, PCYT2, GPR148, SNX6, GOLPH3L, CLCF1, NCALD, FAM168B, GTSF1, HPCA, YTHDF2, BCAP31, DCUN1D4, TNNT3, FKBP7, ZNF93, MAP3K9,
CPLX4, NDUFA5, ZFYVE16, DLL4, CYP4F22, CCDC160, ZNF654, LINS1, IFI44L, ZNF774, NOA1, SORBS3, IFI44, LAGE3, NOG, SLC17A3, SLC49A4, RUNDC3B, DSTN, CXCR4, LIG4, HYAL4, SPMIP10, PLEKHG4, RHOV,
ZNF821, DENND4C, PIK3R1, NDUFA3, KPNA3, MYLIP, LIX1, PGP, PEX1, STAMBPL1, HNRNPA3, OSGIN1, PALB2, SIKE1, APOOL, TAS1R1, RALYL, LYVE1, RAD54L, CDK5RAP1, SLC30A5, INSC, TRAP1, TIFA, MLX,
ARHGAP4, CFAP144, CBLN4, PLA2G12A, PITRM1, ACSS1, ZNF607, INAVA, LRRC1, ABHD17B, C5, CLPX, ACSL4, ABHD2, THEMIS, DOK1, TIMM8A, NUDT16L1, GAL3ST3, MIX23, TMEM217, TDRD10, ZFP3, CFAP20DC, ZNF429,
GPRC5B, TFCP2, NUFIP2, MALSU1, SMIM24, PSMA8, EXO5, KIF21A, SPPL2C, MSR1, LPAR3, PARN, NUDT9, GPATCH1, BTBD9, BIRC6, GLT1D1, IFIT1B, METTL23, H4C1, SORD, TIMMDC1, CTLA4, MRM3, PCDHGA9,
BMF, CANX, NUDT15, SPTAN1, GATA6, DENND1B, ANGPTL3, PRSS22, MCCC1, PLA2G4D

Set: HCT15
Link: https://depmap.org/portal/cell_line/ACH-000997
